Gene group: Glutamate ionotropic receptor NMDA type subunits (GRIN)
Species: Homo sapiens
Database: HGNC gene groups
Description: The N-methyl-D-aspartate receptor (also known as the NMDA receptor or NMDAR), is a glutamate receptor and ion channel protein found in nerve cells. It is activated when glutamate and glycine (or D-serine ) bind to it, and when activated it allows positively charged ions to flow through the cell membrane. The NMDA receptor is very important for controlling synaptic plasticity and memory function. The NMDAR is a specific type of ionotropic glutamate receptor. The NMDA receptor is named this because the agonist molecule N -methyl-D-aspartate (NMDA) binds selectively to it, and not to other glutamate receptors.
Identifier: HGNC group 1201
Parent terms: subgroup of Glutamate ionotropic receptors (GRI)

Members (7):
GRIN1, GRIN2A, GRIN2B, GRIN2C, GRIN2D, GRIN3A, GRIN3B
